Gene list: PMC7983522-EC-20-0584.nxml--Top 20 Up-Regulated mRNAs
Species: Homo sapiens
Database: Enrichr library Rummagene signatures
Study: PMC7983522
Set type: gene sets mined from supplementary tables of open-access papers
Resource: https://rummagene.com/

Labelled up (23):
- CXCL10 (C-X-C motif chemokine ligand 10)
- ISG15 (ISG15 ubiquitin like modifier)
- IFITM3 (interferon induced transmembrane protein 3)
- MX1 (MX dynamin like GTPase 1)
- HERC6 (HECT and RLD domain containing E3 ubiquitin protein ligase family member 6)
- CH25H (cholesterol 25-hydroxylase)
- IFI44L (interferon induced protein 44 like)
- CCL5 (C-C motif chemokine ligand 5)
- RAB27B (RAB27B, member RAS oncogene family)
- LGALS9B (galectin 9B)
- IFITM1 (interferon induced transmembrane protein 1)
- RSAD2 (radical S-adenosyl methionine domain containing 2)
- MX2 (MX dynamin like GTPase 2)
- CXCL11 (C-X-C motif chemokine ligand 11)
- LGALS9 (galectin 9)
- IFI27 (interferon alpha inducible protein 27)
- IFIT2 (interferon induced protein with tetratricopeptide repeats 2)
- LGALS9C (galectin 9C)
- BST2 (bone marrow stromal cell antigen 2)
- CMPK2 (cytidine/uridine monophosphate kinase 2)
- IFI27L1 (interferon alpha inducible protein 27 like 1)
- IFI27L2 (interferon alpha inducible protein 27 like 2)
- IFIT3 (interferon induced protein with tetratricopeptide repeats 3)
